Organism: Mus musculus
Source: MSigDB 2026.2.Mm, GO cellular component

Members (27):
- Casp1 (caspase 1)
- Casp7 (caspase 7)
- Csta1 (cystatin A1)
- Csta2 (cystatin A family member 2)
- Csta3 (cystatin A family member 3)
- Cstdc4 (cystatin domain containing 4)
- Cstdc5 (cystatin domain containing 5)
- Cstdc6 (cystatin domain containing 6)
- Ctsb (cathepsin B)
- Klk8 (kallikrein related-peptidase 8)
- Mmp2 (matrix metallopeptidase 2)
- Plat (plasminogen activator, tissue)
- Plau (plasminogen activator, urokinase)
- Serpina5 (serine (or cysteine) peptidase inhibitor, clade A, member 5)
- Serpinb6a (serine (or cysteine) peptidase inhibitor, clade B, member 6a)
- Serpinb6b (serine (or cysteine) peptidase inhibitor, clade B, member 6b)
- Serpinb6c (serine (or cysteine) peptidase inhibitor, clade B, member 6c)
- Serpinb6d (serine (or cysteine) peptidase inhibitor, clade B, member 6d)
- Serpinb6e (serine (or cysteine) peptidase inhibitor, clade B, member 6e)
- Serpine1 (serine (or cysteine) peptidase inhibitor, clade E, member 1)
- Stfa1 (stefin A1)
- Stfa2 (stefin A2)
- Stfa2l1 (stefin A2 like 1)
- Stfa3 (stefin A3)
- Timp2 (tissue inhibitor of metalloproteinase 2)
- Vtn (vitronectin)
- Xiap (X-linked inhibitor of apoptosis)

Gene list: GOCC_PEPTIDASE_INHIBITOR_COMPLEX
peptidase inhibitor complex
Exact source: GO:1904090
